# Prespliceosome (GO:0071010)

Organism: Homo sapiens
Source: Enrichr library GO Cellular Component 2026
Set type: genes annotated to a Gene Ontology cellular component
Resource: http://www.geneontology.org/

Genes (16):
- SNRPG (small nuclear ribonucleoprotein polypeptide G)
- SF3B1 (splicing factor 3b subunit 1)
- LUC7L3 (LUC7 like 3 pre-mRNA splicing factor)
- LSM7 (LSM7 homolog, U6 small nuclear RNA and mRNA degradation associated)
- SF3A1 (splicing factor 3a subunit 1)
- PRPF40B (pre-mRNA processing factor 40B)
- DDX42 (DEAD-box helicase 42)
- SNRPN (small nuclear ribonucleoprotein polypeptide N)
- LUC7L (LUC7 like)
- SF3A2 (splicing factor 3a subunit 2)
- SNRPB (small nuclear ribonucleoprotein polypeptides B and B1)
- PRPF40A (pre-mRNA processing factor 40A)
- U2AF2 (U2 small nuclear RNA auxiliary factor 2)
- PRPF39 (pre-mRNA processing factor 39)
- LUC7L2 (LUC7 like 2, pre-mRNA splicing factor)
- SNRNP70 (small nuclear ribonucleoprotein U1 subunit 70)
